Organism: Homo sapiens
Source: Enrichr library MAGMA Drugs and Diseases
Set type: genes mapped to variants associated with a trait
Resource: https://github.com/nybell/drugsets/tree/main/DATA/GENESETS

Genes (9):
CYP2D6, HSP90AA1, CYP51A1, CYP2C19, CYP2C9, TARDBP, CYP3A4, ALB, CYP1A2

Gene set: ATC Code J02A
